Compound: PD194277
Species: Homo sapiens
Database: Probes & Drugs

Targets (4):
- CTSL (cathepsin L): biochemical pActivity 6.47
- CTSS (cathepsin S): biochemical pActivity 6.05
- CTSB (cathepsin B): biochemical pActivity 5.89
- CTSK (cathepsin K): inhibitor; covalent; biochemical pActivity 7.66
